GO term: vesicle transport along microtubule
Species: Schizosaccharomyces pombe
Database: Gene Ontology annotations
Description: The directed movement of a vesicle along a microtubule, mediated by motor proteins. This process begins with the attachment of a vesicle to a microtubule, and ends when the vesicle reaches its final destination.
Identifier: GO:0047496
Synonyms: microtubule-based vesicle localization
Parent terms: is a organelle transport along microtubule; is a vesicle cytoskeletal trafficking
Aspect: biological process
Evidence codes: IBA biological aspect of ancestor

Genes annotated directly (1):
- btn1 (battenin CLN3 family protein): involved in, IBA
